Compound: NADIDE
Species: Homo sapiens
Database: Probes & Drugs

Targets (14):
- ALDH2 (aldehyde dehydrogenase 2 family member): inhibitor
- BLVRA (biliverdin reductase A): inhibitor
- CTBP1 (C-terminal binding protein 1): biochemical pActivity 5.73
- GAA (alpha glucosidase): inhibitor
- GANAB (glucosidase II alpha subunit): inhibitor
- GANC (glucosidase alpha, neutral C): inhibitor
- GSR (glutathione-disulfide reductase): inhibitor
- HMGCR (3-hydroxy-3-methylglutaryl-CoA reductase): inhibitor
- HSD17B1 (hydroxysteroid 17-beta dehydrogenase 1): inhibitor
- IMPDH2 (inosine monophosphate dehydrogenase 2): inhibitor
- INHA (inhibin subunit alpha): inhibitor
- MGAM (maltase-glucoamylase): inhibitor
- P2RY11 (purinergic receptor P2Y11): agonist
- TRPM2 (transient receptor potential cation channel subfamily M member 2): agonist
